PERMETHRIN
Homo sapiens, Probes & Drugs

Targets (9):
- ADRA2A (adrenoceptor alpha 2A): cellular pActivity 5.01
- CNR1 (cannabinoid receptor 1): biochemical pActivity 4.74
- TDP1 (tyrosyl-DNA phosphodiesterase 1): biochemical pActivity 5.25
- NR1I2 (nuclear receptor subfamily 1 group I member 2): agonist
- SCN1A (sodium voltage-gated channel alpha subunit 1): inhibitor
- VSSC: blocker; drug target
- ESR1 (estrogen receptor 1): binding agent
- ATM (ATM serine/threonine kinase): biochemical pActivity 4.4
- LMNA (lamin A/C): biochemical pActivity 4.65
